# nascent polypeptide-associated complex

Organism: Gallus gallus
Source: Gene Ontology annotations
Aspect: cellular component
Evidence codes: IBA biological aspect of ancestor; IEA electronic annotation

A heterodimeric protein complex that can reversibly bind to ribosomes, and is located in direct proximity to newly synthesized polypeptide chains as they emerge from the ribosome.

Genes annotated directly (3):
- LOC430910 (transcription factor BTF3-like): part of, IBA
- NACA (nascent polypeptide-associated complex alpha subunit): part of, IEA
- NACAD (NAC alpha domain containing): part of, IEA

Identifier: GO:0005854
Synonyms: NAC; NACA
Parent terms: is a protein-containing complex; part of cytoplasm
